Organism: Homo sapiens
Source: Harmonizome dataset GeneSigDB Published Gene Signatures
Set type: PubMedID
Association: gene-PubMedID associations by PubMedID of publication reporting gene signature
Measurement: association by data aggregation

Genes (27):
ARF3, BIRC2, BIRC5, CDH13, DCN, DUSP1, DYRK1A, EPHA4, EPHB1, FABP5, FN1, GLI3, GNB5, GSTM1, ITGA6, LTBP1, MAP3K7, MARCKSL1, MBNL2, MFN1, MMP16, PRKAA2, PTP4A1, S100P, SFRP2,
SNX1, VIM

Gene list: 12644218-Table1
Study: PMID:12644218
Link: http://genesigdb.org/genesigdb/signaturedetail.jsp?signatureId=12644218-Table1
